# Leukemia_Schaefer04_38genes

Organism: Homo sapiens
Source: GeneSigDB
Tissue: Leukemia
Study organism: Human
Platform: affy_HG-U95Av2
Source paper: PMID 15150091, Table31

Table 3 List of genes downregulated in clear cell sarcoma of soft tissue comprising the most significantly down-regulated genes (P<0.005; fold change<0.25) List of the 38 most significantly down regulated genes [P   0.005  fold change  0.25  calculated by MEDIAN (CCSST)/MEDIAN (nonCCSST)] in CCSST

Genes (38):
- PTGER3 (prostaglandin E receptor 3)
- APOC1 (apolipoprotein C1)
- BASP1 (brain abundant membrane attached signal protein 1)
- MAP1A (microtubule associated protein 1A)
- PITX1 (paired like homeodomain 1)
- FADS2 (fatty acid desaturase 2)
- CHN1 (chimerin 1)
- ISG15 (ISG15 ubiquitin like modifier)
- CPE (carboxypeptidase E)
- NELL2 (neural EGFL like 2)
- ZEB1 (zinc finger E-box binding homeobox 1)
- RAMP1 (receptor activity modifying protein 1)
- GATA3 (GATA binding protein 3)
- UCP2 (uncoupling protein 2)
- S100A4 (S100 calcium binding protein A4)
- TLE4 (TLE family member 4, transcriptional corepressor)
- EMILIN1 (elastin microfibril interfacer 1)
- TM7SF2 (transmembrane 7 superfamily member 2)
- GATA2 (GATA binding protein 2)
- PDGFRB (platelet derived growth factor receptor beta)
- MDFI (MyoD family inhibitor)
- PRSS3 (serine protease 3)
- GSTM3 (glutathione S-transferase mu 3)
- SSX3 (SSX family member 3)
- GP1BB (glycoprotein Ib platelet subunit beta)
- PLCB3 (phospholipase C beta 3)
- RTN1 (reticulon 1)
- FSCN1 (fascin actin-bundling protein 1)
- IER2 (immediate early response 2)
- FADS1 (fatty acid desaturase 1)
- PTN (pleiotrophin)
- TMX4 (thioredoxin related transmembrane protein 4)
- MAOA (monoamine oxidase A)
- UCHL1 (ubiquitin C-terminal hydrolase L1)
- PRAME (PRAME nuclear receptor transcriptional regulator)
- NOTCH3 (notch receptor 3)
- KIFC1 (kinesin family member C1)
- TMT1A (thiol methyltransferase 1A)
